Gene set: rays displaced WBPhenotype:0000298
Species: Caenorhabditis elegans
Database: WormEnrichr library RNAi Phenotypes WormBase 2018
Set type: genes associated with a phenotype

Genes (24):
bar-1, clec-209, col-77, eef-2, eftu-2, eif-2alpha, eif-2beta, F43G6.4, F56A4.2, hda-1, hda-10, ifet-1, ifg-1, K08B12.1, let-502, mrck-1, mxl-2, nhr-25, plx-1, pop-1, rho-1, smp-1, smp-2, unc-60
